GO term: Ac-Asp-Glu binding
Species: Macaca mulatta
Database: Gene Ontology annotations
Description: Binding to Ac-Asp-Glu.
Identifier: GO:1904492
Parent terms: is a anion binding; is a oligopeptide binding
Aspect: molecular function
Evidence codes: IEA electronic annotation

Genes annotated directly (1):
- FOLH1 (folate hydrolase 1): enables, IEA
